Organism: Homo sapiens
Source: miEAA, miRTarBase mature

microRNAs (4):
hsa-miR-29c-3p, hsa-miR-26b-5p, hsa-miR-335-5p, hsa-miR-29b-3p

microRNA set: COL15A1
